# G protein-coupled opioid receptor activity

Organism: Mus musculus
Source: Gene Ontology annotations
Aspect: molecular function
Evidence codes: IDA direct assay; IEA electronic annotation; IGI genetic interaction; IMP mutant phenotype; ISO sequence orthology; ISS sequence or structural similarity

Combining with an opioid (any narcotic derived from or resembling opium), and transmitting the signal across the membrane by activating an associated G-protein.

Genes annotated directly (6):
- Sigmar1 (sigma non-opioid intracellular receptor 1): enables, IDA PMID:28350844; ISO; IEA
- Oprl1 (opioid receptor-like 1): enables, IEA
- Npbwr1 (neuropeptides B/W receptor 1): enables, IEA
- Oprd1 (opioid receptor, delta 1): enables, IMP PMID:12113946; IDA PMID:8393575; IDA PMID:8738226; IEA; 1 more
- Oprk1 (opioid receptor, kappa 1): enables, IMP PMID:26635353; IDA PMID:9463367; IEA; ISS; 1 more
- Oprm1 (opioid receptor, mu 1): enables, IDA (has input Penk) PMID:35201898; IGI with Penk (part of transmission of nerve impulse; part of G protein-coupled opioid receptor signaling pathway) PMID:6933569; IDA PMID:8738226; IEA

Genes annotated directly: enables, ISO (13):
Mrgpra5, Mrgprb3, Mrgpra3, Mrgprb5, Mrgpra4, Mrgprb8, Mrgprb2, Mrgprb1, Mrgpra2a, Mrgprx2, Mrgpra9, Mrgprb4, Mrgpra8

Shown not to apply (1):
- Sigmar1 : enables, IDA PMID:28350844

Identifier: GO:0004985
Parent terms: is a G protein-coupled receptor activity
Child terms with annotated genes: nociceptin receptor activity (1); beta-endorphin receptor activity (1); G protein-coupled enkephalin receptor activity (1); morphine receptor activity (1); dynorphin receptor activity (1)
